Transcription factor: SP5 (Sp5 transcription factor)
Species: Homo sapiens
Database: ChEA3 tissue library, lung
Content: genes co-expressed with the factor in samples of this tissue

Co-expressed genes (300):
SLC10A2 HSD11B2 EIF4EP4 ATP5MC1P5 NDUFA3P3 CISD1P1 CYCSP33 RPS26P34 AC005740.3 RSL24D1P6 MTND2P29 RP11-325L12.3 RP5-837M10.1 RP11-406H23.5 RP5-875O13.7 RP11-454H13.1 RP11-259G18.1 RP11-457M11.6 CTD-2643K12.1 TMOD4 RP11-302K17.4 RP11-807H22.6 PBX2P1 SOX14 RP5-892F13.2
HAND1 IRX3 IGKV1OR2-1 CTD-2224J9.7 AF013593.1 AC009065.1 AC010646.3 RP11-203L2.3 LRRC52 TTC9 CYP4F33P MYL6P1 IRX5 STARD10 LRRC26 RP11-311B14.1 RP11-685B14.3 C6orf52 RP11-578F21.10 LL0XNC01-131B10.2 RAB25 FOXP4 OR7E46P RPL36P18 RP11-378J18.10
CNTNAP3P5 KRT8P45 RPS12P26 ABHD17AP4 TMEM141 RSL24D1P1 RP4-744I24.4 RP11-426L16.10 C9orf152 NPW AC126365.1 RBMX BMPR1AP1 CTD-2510F5.6 CYSRT1 LSR RP1-97D16.1 SCUBE2 RP1-15D7.1 ANKRD61 RP11-719K4.3 TAS2R2 CCDC120 CDCA7L KCNJ5-AS1
NR2F6 FXYD4 OR2A3P TIMM8AP1 RPS17P5 RP11-447H19.3 RP11-112J1.3 KLK12 AC005336.5 SPINT2 SMPDL3B AC006026.9 LEMD1 SMIM22 RP11-62E14.2 HMGN2P41 BSPRY CHERP VPS25 BPIFA1 RPL10A HES1 ESPNP GATA6 AC073415.2
VWA2 RAB40C PRRG2 SEZ6L2 RP11-128A6.3 B3GNT3 SLC25A10 RP4-717M23.2 BMS1P9 GET4 SIGLEC18P RP11-468E2.2 ASL NHSL3 MARK2 NPC2 DAOA CLDN7 AIMP1P1 REEP6 AIF1L AC079150.2 FOXO6 SLC29A2 TMEM278
KLK14 BAIAP2L1 AC004985.12 LMTK3 VWA1 ARHGAP8 RP11-807E13.3 C19orf48P RP5-972B16.2 ST14 LGALS7B CMTM4 RING1 GRHL2 TPRN CBLC OBSL1 CAMK2N2 OR7E162P PPP1R16A SACK1H HPX GLS2 RPS8 NPM1P9
LRP5 BORCS8-MEF2B REPIN1 COX5BP1 RP11-831H9.11 MTCYBP19 MAB21L4 MACROD1 ZNF204P CAMSAP3 AC007325.2 SLC2A4RG RNASE9 CYP2T3P PRR36 ECI1 SSH3 BAHCC1 RP6-159A1.2 PPP1R26 BCL9L LINC01556 TMEM54 PTPRR ETV5
C8orf82 EPOP RP4-785G19.2 RP1-232L24.4 SLC44A3 RP11-20I23.1 AGRN HMGA1P5 PANX2 NF1P9 TMC4 FBRSL1 OR10G2 FAM86C1P TMEM238 RP11-37J13.1 INHA RIPK4 MEX3D RP5-1106E3.1 IGKV1OR9-2 NACC1 ZNRF3 LIN7B NOXA1
AP1M2 IGHV3-35 P2RY2 RP11-167N4.4 CDA GPT2 MAGEF1 MTND2P8 ALDH5A1 UGT1A6 NELFB RP11-1012A1.7 SNX4 ENTPD2 HCRTR1 ZNF768 C11orf52 RBBP8NL RP11-452D2.1 GNAQP1 TRMT61A HNRNPA1P73 MMP15 RP11-51F16.8 MTX2
ABHD11 NUDT8 FGF11 MAP2K7 TRIM24 BACE2 CADPS2 SRMS DDX47 FAM241B CANT1 ISYNA1 RPL37 HID1 TRAF4 FOXA3 CH507-9B2.1 CTD-3148I10.9 SETP5 GIPC1 SPMIP4 ARHGEF16 RPS3 CACFD1 ALG1L1P
MPND GATD3 PKP3 SLC25A23 KRTCAP3 PCP4L1 METAP1D WWC1 RPL35A RP11-757F18.3 CLDN4 SLC33A2 CTXN1 RABL6 RIIAD1 GSTP1 EFNA2 HAUS6P3 CLDN12 TCF3 NAT2 CYP2D8P ADRA2C TM7SF2 RPL7P33
CTB-60B18.10 FGG IL19 DNPH1 PGLS SIX5 KDF1 VPS51 ASPG PICK1 DROSHA TRAF7 TFF3 BOK KRT8P40 CYP2D6 NTHL1 TBL3 TNFRSF21 RP11-438L7.3 MISP VWDE RHOV TIMM13 ZMYM3
